Organism: Homo sapiens
Source: miEAA, GO Annotations indirect mature

microRNAs (83):
hsa-miR-4295, hsa-miR-301a-3p, hsa-miR-338-3p, hsa-miR-4755-5p, hsa-miR-6885-3p, hsa-miR-5580-5p, hsa-miR-8485, hsa-miR-1587, hsa-miR-105-5p, hsa-miR-676-5p, hsa-miR-3620-5p, hsa-miR-421, hsa-miR-211-5p, hsa-miR-27a-5p, hsa-miR-9-5p, hsa-miR-4696, hsa-miR-130a-3p, hsa-miR-6822-5p, hsa-miR-124-3p, hsa-miR-181a-5p, hsa-miR-206, hsa-miR-505-3p, hsa-miR-615-3p, hsa-miR-6515-3p, hsa-miR-4524a-3p,
hsa-miR-1305, hsa-miR-642b-5p, hsa-miR-3145-5p, hsa-miR-152-3p, hsa-miR-760, hsa-miR-10b-5p, hsa-miR-1236-3p, hsa-let-7c-5p, hsa-miR-7159-5p, hsa-miR-218-5p, hsa-miR-129-5p, hsa-miR-182-5p, hsa-miR-320a-3p, hsa-miR-4674, hsa-miR-204-5p, hsa-let-7a-5p, hsa-miR-4768-5p, hsa-miR-223-3p, hsa-miR-26a-5p, hsa-miR-5003-5p, hsa-miR-4719, hsa-miR-186-5p, hsa-miR-10a-5p, hsa-miR-6873-5p, hsa-miR-6750-5p,
hsa-miR-1252-3p, hsa-miR-3666, hsa-miR-6832-3p, hsa-miR-126-5p, hsa-miR-96-5p, hsa-miR-148b-3p, hsa-miR-1-3p, hsa-miR-4753-3p, hsa-miR-1271-5p, hsa-miR-4276, hsa-miR-7853-5p, hsa-miR-130b-3p, hsa-miR-454-3p, hsa-miR-301b-3p, hsa-miR-4470, hsa-miR-496, hsa-miR-6809-3p, hsa-miR-506-5p, hsa-miR-3119, hsa-miR-3140-3p, hsa-miR-149-5p, hsa-miR-5589-3p, hsa-miR-5006-3p, hsa-miR-4795-3p, hsa-miR-623,
hsa-miR-5695, hsa-miR-16-5p, hsa-miR-210-3p, hsa-miR-148a-3p, hsa-miR-892c-5p, hsa-miR-338-5p, hsa-miR-335-5p, hsa-miR-6833-3p

microRNA set: axonogenesis involved in innervation (GO:0060385)
